basal dendrite morphogenesis (GO:0150019)
Homo sapiens, miEAA, GO Annotations indirect mature

microRNAs (4):
- hsa-miR-331-3p
- hsa-miR-769-5p
- hsa-miR-484
- hsa-miR-92a-3p
